Organism: Homo sapiens
Source: Harmonizome dataset GO Biological Process Annotations 2015
Set type: biological process

Genes (46):
ADORA1 ADRA1A ADRA1B ADRB1 ANK2 ATP1A1 ATP1A2 ATP1B1 BMP10 CACNA1C CAMK2D CASQ2 CAV3 CCN2 CLIC2 DMD FKBP1B GATA4 GJA5 GSTM2 GSTO1 HCN4 HDAC4 HRC KCNQ1
NKX2-5 NOS1 NPPA P2RX4 PDE4B PDE4D PDE5A PIK3CG PLN PRKACA RGS2 RNF207 RYR2 SCN10A SCN5A SLC8A1 SLC9A1 SMAD7 SRI STC1 UCN

Set: regulation of cardiac muscle contraction
Any process that modulates the frequency, rate or extent of cardiac muscle contraction. (Gene Ontology, GO_0055117)
Link: http://amigo.geneontology.org/amigo/term/GO:0055117
